Organism: Mus musculus
Source: RegNetwork

Targets (1):
Tcf3

Regulator: Elavl2 (ELAV like RNA binding protein 2)
